Gene set: layer 2 of RSC
Species: Mus musculus
Database: Enrichr library Allen Brain Atlas
Set type: genes expressed above or below the brain average in a brain structure
Resource: http://www.brain-map.org/

Up-regulated or higher (301):
6430548M08Rik Acot12 Acsf3 Acta1 Adam12 Adam17 Adamts9 Adck5 Adcy8 Agbl1 Aggf1 Agmo Agpat2 Alg6 Ankrd17 Arfgap3 Arfip2 Arhgap19 Arhgap4 Arhgap5 Arhgef16 Arhgef7 Arl4a Arnt Arx
Atp1a1 Baiap2l2 Bdh2 Bhlhe40 Bik Blnk Bmp4 Bnip3l C10ORF35 Ca5b Cand2 Capn10 Caps2 Casp4 Casz1 Ccdc27 Ccdc86 Ccl28 Ccl4 Ccn1 Ccnb3 Ccnyl1 Cct7 Cd1d1 Cd300lf
Cd38 Cd44 Cd79b Cdc25c Cdh12 Cdk2 Cdrt4 Cep68 Cercam Chek1 Cldn9 Clec12a Clu Cnn1 Cntn3 Colgalt1 Cpsf4 Crls1 Crnkl1 Cryba1 Cryl1 Csf1r Cspg4 Cst6 Cux2
Ahrr CYP4F22 Cytl1 Dact2 Dbt Ddx19a Ddx25 Ddx42 Dkk3 Dnajb8 Dpp10 Drp2 Dr1 Dsc3 Dtwd1 Dtymk Dusp23 E2f8 Efcab7 Efhd2 Eif2b4 Epha5 Ergic1 Ern1 Esyt3
Erf Exosc4 Fancl Fbxl3 Fcer2a Fdx1 Ferd3l Fgf1 Fndc3a Gadd45g Gdf7 Gjb3 Gldn Gmip Gnb1l Gng12 Gpd2 Grm2 Grm3 Grpr Gsc2 Gtf2h4 Haus7 Hdhd5 Hic1
Hmgcr Hoxa3 Hoxa5 Hoxc10 Hrh1 Hrh4 Hsd17b6 Igdcc3 Il1r2 Insm2 Kbtbd2 Kdm1a Khdrbs2 Khdrbs3 KIAA1244 Klc3 Klf5 Klk7 Lamc2 Leprot Lhx2 Lhx4 LOC102723545 Lpcat3 Lrig3
Lrit2 Lrrc19 Lrrc25 Lrtm1 Macrod2 Map3k11 Med1 Megf8 Meis3 Mgrn1 Mindy4 Mphosph6 Mybbp1a Mybpc3 Myocd Naa20 Nagk Nop53 Nr3c1 Nr4a1 Nras Nrk Nt5c1b Ntsr2 Or2t1
Or52i2 Or6a2 Or6f1 Osbpl10 Osbpl11 P2ry6 Pabpn1l Pak5 Parp14 Pcdha5 Pcdha9 Pcna Pdlim1 Pitx2 Pitx3 Plin2 Ccn3 Podnl1 Pole Polr2c Polr3c Polr3h Pou2f2 Ppid Ppp4r3b
Pqbp1 Prdx2 Prg2 Prkcz Prpf38a Prss16 Psmg3 Ptprh Rab20 Rbfa Rbl1 Rdh10 Rhbdf1 Rhbg Rhcg Rims2 Rp9 Rpe65 Rpgrip1 Rph3al Rsf1 Rxfp1 Samd7 Sart1 Satb1
Satb2 Sbds Sdr42e1 Sec61b Septin5 Serpina11 Serpinb13 Sfxn3 Sh3bp5l Sirt1 Skap2 Slamf6 Slc14a2 Slc15a1 Slc25a45 Slc30a7 Slc4a10 Slmap Smndc1 Snai1 Snai2 Spag11b Spag5 Spdef Stmn4
Stx1a Sun1 Svep1 Syn1 Tdrd6 Tent2 Terf2ip Tgfb1 Tgif2lx1 Tgm5 Thbs4 Thra Thsd4 Timm8b Tle3 Tlx1 Tmem229a Tmem236 Tmod4 Tnfaip2 Tnfrsf19 Top2b Traip Trak2 Triap1
Trpt1 Trrap Tslp Ube2a Ubxn2b Uchl5 Ulk3 Uncx Ushbp1 Vax1 Vps26a Vps37b Vps72 Wnt9a Xkr7 Yme1l1 Ypel1 Ypel3 Zbtb16 Zbtb33 Zbtb45 Zc3h14 Zfp560 Zfp641 Zkscan2
Zmat2

Down-regulated or lower (300):
Col9a2, Megf11, Mttp, Nfatc2, Pik3r4, Patl2, Prpsap2, Pgrmc2, Cndp1, Zfhx3, Or11h6, C20ORF196, C14ORF39, Decr1, Syt8, Sfrp2, Tgds, Veph1, Tmem219, Mpnd, Glyat, Chst3, Slc35a3, Pcsk6, Ubl4a,
Gpat3, Tssk4, Ddx52, Slc38a1, Gast, Kbtbd3, Pla1a, Tcea3, Atp1b3, Klhl32, Pdcl2, Ccdc89, C15ORF26, Adamts13, Fermt3, Eml3, Klhl1, Glb1l, Mmp7, Timcc, Rbm4, Fgf3, Rbm5, Prss41, Evx1,
Enkur, Bcl2l12, Sntb1, Mmel1, Tmem186, Fbp1, ZNF205, Pwp1, Tmem231, Ldlr, Ovca2, Bank1, Spo11, Slc2a1, Sft2d2, Cmpk1, Dclre1b, Pdgfrl, She, SERPINB1, Vsig8, Nsun7, Mael, Gpr22, Calr3,
B4galnt2, C16ORF52, Pdk4, Rbbp6, Pstpip2, Il4i1, Snrnp48, Supv3l1, Adam28, St18, Tfpi, Fpgs, Spata22, Acadsb, Gkap1, Actr5, Slc25a17, Smad2, Scn10a, Chaf1a, Noto, Ddx19b, Erich6b, Rala, Mab21l2,
Angel2, Klhl24, Aldh1l1, Klhl17, Fcamr, Sox15, TAS2R10, Mrgpre, Whamm, Cachd1, Wdr55, Ppih, Nat8l, Mcm8, Sigirr, Sack1e, Fkbp10, Cat, Cst8, Anln, Pkp4, NAT6, Ric8b, C11ORF70, Ptbp2,
Mmp15, Pde6h, Rlbp1, Kctd10, Tmf1, Atp11c, Tbrg4, Dtd1, Usp39, Meox2, Pcyox1l, Ift122, Trnt1, Samhd1, Rad50, Ms4a7, C10ORF11, ZNF726, Sbno2, Jkamp, Slc24a4, Vars1, Slc4a9, Dctd, Tmem79,
Cdca4, Fah, Limk1, Mid1, Zfp462, Abhd4, C14ORF166, Enpp4, Pld5, Nanos1, Ddx60, Trp53i13, Chek2, Poc1b, Glo1, Tapbp, Usp50, Syt4, Mip, Abca2, Zfp30, Olig3, Tmc4, Clec14a, Nat1,
Batf3, Dtwd2, Nans, Accs, Msl1, Igbp1, Pkd2l2, Pcsk4, Slc45a2, Prdm14, Plekhm3, Mfsd6l, Lpcat1, Coq7, Tmbim1, Trip11, Or10a2, Phb1, Ccdc127, Gdpd4, Cdc50b, Tmem53, Stx18, C20ORF141, Pikfyve,
Comtd1, Slc5a8, Pink1, Spats2, Hdac10, Cdc42ep5, Nenf, Stoml2, Vasp, Top3a, Mycbpap, Rtl3, Dync2h1, Paqr5, Padi2, Acoxl, Cidec, Dnajb4, Ostc, Zfand2a, Fitm1, Psmg2, Ctnnal1, Oc90, Dscc1,
Iscu, Fbxo5, Pym1, Zfp276, Tcf7l1, Polr2b, Aplf, Cdc37l1, LOC101929469, Cd300lg, Kntc1, Ube2q2, Pde3a, Tmem67, CYP2C18, Il6st, Pla2g4c, Nbas, Nlrc5, Vps50, Notch4, Immt, Mrpl19, Fig4, Pik3cg,
Actl7b, OR13C8, Fkbp3, C16ORF54, Bcl6b, Asb7, Zpbp, Hexd, Boll, Septin4, Il27ra, Idh1, Trex1, Lars2, Prc1, Cyp2e1, Ctps1, Gstcd, Myl9, Alms1, Eri1, Pramel13, Kctd9, Pex6, Gprc5b,
Cep120, Pdc, Lrrc8c, Gp1ba, AIM1, Sult2b1, C1ORF74, Lancl3, LOC101929327, Cdh17, Wdr35, Armc7, Rpp30, Fgd5, Pak2, Uqcrc2, Pgk1, Rnf7, Dync1h1, Vwf, Rbm11, Acads, Scpep1, C16ORF58, Ppy
